impdh1
Homo sapiens, Harmonizome dataset GeneRIF Biological Term Annotations

IMP (inosine 5'-monophosphate) dehydrogenase 1. The protein encoded by this gene acts as a homotetramer to regulate cell growth. The encoded protein is an enzyme that catalyzes the synthesis of xanthine monophosphate (XMP) from inosine-5'-monophosphate (IMP). This is the rate-limiting step in the de novo synthesis of guanine nucleotides. Defects in this gene are a cause of retinitis pigmentosa type 10 (RP10). Several transcript variants encoding different isoforms have been found for this gene. [provided by RefSeq, Dec 2008] (NCBI Entrez Gene Database, 3614)

Set type: biological term
Association: gene-biological term associations from literature-supported statements describing functions of genes
Measurement: association by literature curation

Genes (7):
IMPDH2 RHO IMPDH1 PRPF31 ABCC2 RP1 MIR19A
